GO term: asparagine synthase (glutamine-hydrolyzing) activity
Species: Candida albicans SC5314
Database: Gene Ontology annotations
Description: Catalysis of the reaction: ATP + L-aspartate + L-glutamine = AMP + diphosphate + L-asparagine + L-glutamate.
Identifier: GO:0004066
Parent terms: is a carbon-nitrogen ligase activity, with glutamine as amido-N-donor
Aspect: molecular function
Evidence codes: IBA biological aspect of ancestor; IEA electronic annotation

Genes annotated directly (2):
- CAALFM_C208530CA (putative asparagine synthase): enables, IEA
- ASN1 (asparagine synthase (glutamine-hydrolyzing) 2): enables, IBA
